Organism: Xenopus tropicalis
Source: Gene Ontology annotations
Aspect: molecular function
Evidence codes: IBA biological aspect of ancestor

Genes annotated directly: enables, IBA (6):
cltb, clta, gpr107, picalml, picalm, snap91

GO term: clathrin heavy chain binding
Binding to a clathrin heavy chain.
Identifier: GO:0032050
Parent terms: is a clathrin binding
